Bordetella bronchiseptica RB50: curated Gene Ontology annotations
Source: UniProt-GOA
Evidence codes: EXP inferred from experiment; IDA direct assay; IMP mutant phenotype; IPI physical interaction; ISS sequence or structural similarity

cell outer membrane (cellular component, GO:0009279)
- pagP (Lipid A acyltransferase PagP): located in, ISS
- pagL (Lipid A deacylase PagL): located in, ISS

cytoplasm (cellular component, GO:0005737)
- cyaC (Protein-lysine palmitoyltransferase CyaC): located in, ISS

extracellular region (cellular component, GO:0005576)
- cya (Bifunctional hemolysin/adenylate cyclase): located in, ISS

host cell plasma membrane (cellular component, GO:0020002)
- cya: located in, ISS

L-tryptophan catabolic process (biological process, GO:0006569)
- kynA (Tryptophan 2,3-dioxygenase): involved in, ISS
- kynB (Kynurenine formamidase): involved in, ISS

ectoine catabolic process (biological process, GO:0042400)
- ectD (Ectoine dioxygenase): involved in, ISS

glycerol metabolic process (biological process, GO:0006071)
- glpK (Glycerol kinase): involved in, ISS

lipid A biosynthetic process (biological process, GO:0009245)
- pagP: involved in, IMP PMID:12694617

lipid A metabolic process (biological process, GO:0046493)
- pagL: involved in, IDA PMID:21764941

lipopolysaccharide metabolic process (biological process, GO:0008653)
- pagL: involved in, IDA PMID:21764941

symbiont-mediated evasion of recognition by host pattern recognition receptor (biological process, GO:0141141)
- BB3402 (Aspartyl/asparaginy/proline hydroxylase domain-containing protein): involved in, EXP PMID:21764941

symbiont-mediated suppression of host complement activation (biological process, GO:0042784)
- vag8 (Autotransporter domain-containing protein): involved in, EXP PMID:21695123; involved in, EXP PMID:28742139

trans, trans-farnesyl diphosphate biosynthetic process (biological process, GO:0045337)
- BB1911 (Probable geranyltranstransferase): involved in, IDA PMID:23493556

(2E,6E)-farnesyl diphosphate synthase activity (molecular function, GO:0004337)
- BB1911: enables, IDA PMID:23493556

2-oxoglutarate-dependent dioxygenase activity (molecular function, GO:0016706)
- ectD: enables, ISS

6-hydroxynicotinate 3-monooxygenase activity (molecular function, GO:0043731)
- nicC (6-hydroxynicotinate 3-monooxygenase): enables, EXP PMID:30810301

ACP-dependent peptidyl-lysine N6-palmitoyltransferase activity (molecular function, GO:0140771)
- cyaC: enables, ISS

D-glycero-beta-D-manno-heptose 1,7-bisphosphate 7-phosphatase activity (molecular function, GO:0034200)
- BB4091 (D-glycero-beta-D-manno-heptose-1,7-bisphosphate 7-phosphatase): enables, IDA PMID:20050614

L-tryptophan 2,3-dioxygenase activity (molecular function, GO:0004833)
- kynA: enables, ISS

O-palmitoyltransferase activity (molecular function, GO:0016416)
- pagP: enables, IMP PMID:12694617

acyloxyacyl hydrolase activity (molecular function, GO:0050528)
- pagL: enables, IDA PMID:21764941

adenylate cyclase activity (molecular function, GO:0004016)
- cya: enables, ISS

arylformamidase activity (molecular function, GO:0004061)
- kynB: enables, ISS

glycerol kinase activity (molecular function, GO:0004370)
- glpK: enables, ISS

heme binding (molecular function, GO:0020037)
- kynA: enables, ISS

iron ion binding (molecular function, GO:0005506)
- ectD: enables, ISS

magnesium ion binding (molecular function, GO:0000287)
- BB4091: enables, IDA PMID:20050614

protein binding (molecular function, GO:0005515)
- prn (Pertactin autotransporter): enables, IPI with UniProtKB:Q775D6 PMID:16170324; enables, IPI with UniProtKB:Q775D6 PMID:18532877

protein histidine kinase activity (molecular function, GO:0004673)
- BB2109 (Putative sensor histidine kinase BB2109): enables, ISS

protein homodimerization activity (molecular function, GO:0042803)
- hemF (Oxygen-dependent coproporphyrinogen-III oxidase): enables, ISS
- pagL: enables, ISS

transaldolase activity (molecular function, GO:0004801)
- tal (Transaldolase): enables, ISS

zinc ion binding (molecular function, GO:0008270)
- BB4091: enables, IDA PMID:20050614
